Organism: Homo sapiens
Source: Enrichr library DisGeNET
Set type: genes associated with a disease
Resource: https://www.disgenet.org

Genes (17):
- BAZ1B (bromodomain adjacent to zinc finger domain 1B)
- CCBE1 (collagen and calcium binding EGF domains 1)
- CLIP2 (CAP-Gly domain containing linker protein 2)
- CTLA4 (cytotoxic T-lymphocyte associated protein 4)
- ELN (elastin)
- GTF2I (general transcription factor IIi)
- GTF2IRD1 (GTF2I repeat domain containing 1)
- HLA-DPB1 (major histocompatibility complex, class II, DP beta 1)
- LIMK1 (LIM domain kinase 1)
- LTBP4 (latent transforming growth factor beta binding protein 4)
- PIEZO1 (piezo type mechanosensitive ion channel component 1 (Er blood group))
- PRTN3 (proteinase 3)
- PTPN22 (protein tyrosine phosphatase non-receptor type 22)
- RFC2 (replication factor C subunit 2)
- SUMF1 (sulfatase modifying factor 1)
- TBL2 (transducin beta like 2)
- TNFRSF1A (TNF receptor superfamily member 1A)

Gene set: Cellulitis of periorbital region
